# cellular response to lipopolysaccharide

Organism: Homo sapiens
Source: Harmonizome dataset GO Biological Process Annotations 2025
Set type: biological process
Association: gene-biological process associations from curated gene annotations
Measurement: association by literature curation

Any process that results in a change in state or activity of a cell (in terms of movement, secretion, enzyme production, gene expression, etc.) as a result of a lipopolysaccharide stimulus; lipopolysaccharide is a major component of the cell wall of gram-negative bacteria. (Gene Ontology, GO_0071222)

Genes (126):
- ACOD1 (aconitate decarboxylase 1)
- ADAM9 (ADAM metallopeptidase domain 9)
- ANKRD1 (ankyrin repeat domain 1)
- ATL1 (atlastin GTPase 1)
- AXL (AXL receptor tyrosine kinase)
- B2M (beta-2-microglobulin)
- BCL10 (BCL10 immune signaling adaptor)
- BPI (bactericidal permeability increasing protein)
- CACTIN (cactin, spliceosome C complex subunit)
- CARD16 (caspase recruitment domain family member 16)
- CASP1 (caspase 1)
- CASP7 (caspase 7)
- CCL2 (C-C motif chemokine ligand 2)
- CCL27 (C-C motif chemokine ligand 27)
- CCL28 (C-C motif chemokine ligand 28)
- CCR5 (C-C motif chemokine receptor 5)
- CD180 (CD180 molecule)
- CD274 (CD274 molecule)
- CD6 (CD6 molecule)
- CD68 (CD68 molecule)
- CD80 (CD80 molecule)
- CD86 (CD86 molecule)
- CDC73 (cell division cycle 73)
- CHMP5 (charged multivesicular body protein 5)
- CTR9 (CTR9 component of Paf1/RNA polymerase II complex)
- CTSG (cathepsin G)
- CX3CR1 (C-X3-C motif chemokine receptor 1)
- CXCL10 (C-X-C motif chemokine ligand 10)
- CXCL13 (C-X-C motif chemokine ligand 13)
- CXCL5 (C-X-C motif chemokine ligand 5)
- CXCL6 (C-X-C motif chemokine ligand 6)
- CXCL8 (C-X-C motif chemokine ligand 8)
- CXCL9 (C-X-C motif chemokine ligand 9)
- DAB2IP (DAB2 interacting protein)
- DEFA1 (defensin alpha 1)
- DEFA3 (defensin alpha 3)
- DEFA4 (defensin alpha 4)
- DEFA5 (defensin alpha 5)
- DEFA6 (defensin alpha 6)
- FCAR (Fc alpha receptor)
- GBP2 (guanylate binding protein 2)
- GFI1 (growth factor independent 1 transcriptional repressor)
- GIT1 (GIT ArfGAP 1)
- GSTP1 (glutathione S-transferase pi 1)
- HCK (HCK proto-oncogene, Src family tyrosine kinase)
- HMGB1 (high mobility group box 1)
- HMGB2 (high mobility group box 2)
- IL10 (interleukin 10)
- IL18 (interleukin 18)
- IL1A (interleukin 1 alpha)
- IL1B (interleukin 1 beta)
- IL36A (interleukin 36 alpha)
- IL36B (interleukin 36 beta)
- IL36G (interleukin 36 gamma)
- IL36RN (interleukin 36 receptor antagonist)
- IL37 (interleukin 37)
- IL38 (interleukin 38)
- IL6 (interleukin 6)
- IRAK1 (interleukin 1 receptor associated kinase 1)
- IRAK2 (interleukin 1 receptor associated kinase 2)
- IRAK3 (interleukin 1 receptor associated kinase 3)
- IRAK4 (interleukin 1 receptor associated kinase 4)
- IRGM (immunity related GTPase M)
- JAK2 (Janus kinase 2)
- LBP (lipopolysaccharide binding protein)
- LDOC1 (LDOC1 regulator of NFKB signaling)
- LILRB1 (leukocyte immunoglobulin like receptor B1)
- LILRB2 (leukocyte immunoglobulin like receptor B2)
- LY96 (lymphocyte antigen 96)
- LYN (LYN proto-oncogene, Src family tyrosine kinase)
- MAPK14 (mitogen-activated protein kinase 14)
- MAPK8 (mitogen-activated protein kinase 8)
- MEF2C (myocyte enhancer factor 2C)
- MMP3 (matrix metallopeptidase 3)
- MMP8 (matrix metallopeptidase 8)
- MMP9 (matrix metallopeptidase 9)
- MTDH (metadherin)
- MYD88 (MYD88 innate immune signal transduction adaptor)
- NDUFA2 (NADH:ubiquinone oxidoreductase subunit A2)
- NFKB1 (nuclear factor kappa B subunit 1)
- NFKBIB (NFKB inhibitor beta)
- NFKBIL1 (NFKB inhibitor like 1)
- NLRP3 (NLR family pyrin domain containing 3)
- NLRP7 (NLR family pyrin domain containing 7)
- NOD2 (nucleotide binding oligomerization domain containing 2)
- NR1D1 (nuclear receptor subfamily 1 group D member 1)
- NR1H3 (nuclear receptor subfamily 1 group H member 3)
- NUGGC (nuclear GTPase, germinal center associated)
- PABPN1 (poly(A) binding protein nuclear 1)
- PAF1 (PAF1 component of Paf1/RNA polymerase II complex)
- PDCD1LG2 (programmed cell death 1 ligand 2)
- PDCD4 (programmed cell death 4)
- PDE4B (phosphodiesterase 4B)
- PF4 (platelet factor 4)
- PF4V1 (platelet factor 4 variant 1)
- PLAA (phospholipase A2 activating protein)
- PLCG2 (phospholipase C gamma 2)
- PPBP (pro-platelet basic protein)
- PPM1E (protein phosphatase, Mg2+/Mn2+ dependent 1E)
- PRKCE (protein kinase C epsilon)
- PTPN22 (protein tyrosine phosphatase non-receptor type 22)
- PYCARD (PYD and CARD domain containing)
- RELA (RELA proto-oncogene, NF-kB subunit)
- RHOA (ras homolog family member A)
- SBNO2 (strawberry notch homolog 2)
- SELENOS (selenoprotein S)
- SERPINE1 (serpin family E member 1)
- SHPK (sedoheptulokinase)
- STAP1 (signal transducing adaptor family member 1)
- TICAM1 (TIR domain containing adaptor molecule 1)
- TLR4 (toll like receptor 4)
- TMED7-TICAM2 (TMED7-TICAM2 readthrough)
- TNFAIP3 (TNF alpha induced protein 3)
- TNFRSF1B (TNF receptor superfamily member 1B)
- TNFSF4 (TNF superfamily member 4)
- TNIP1 (TNFAIP3 interacting protein 1)
- TNIP2 (TNFAIP3 interacting protein 2)
- TNIP3 (TNFAIP3 interacting protein 3)
- TRAF6 (TNF receptor associated factor 6)
- TRIM41 (tripartite motif containing 41)
- UPF1 (UPF1 RNA helicase and ATPase)
- VIM (vimentin)
- WNT5A (Wnt family member 5A)
- XBP1 (X-box binding protein 1)
- ZC3H12A (zinc finger CCCH-type containing 12A)
- ZFP36 (ZFP36 zinc finger CCCH-type)

Link: http://amigo.geneontology.org/amigo/term/GO:0071222
